Organism: Canis lupus familiaris
Source: Gene Ontology annotations
Aspect: cellular component
Evidence codes: IBA biological aspect of ancestor; IEA electronic annotation

Genes annotated directly (3):
- TEKT3 (tektin 3): located in, IEA
- EQTN (equatorin): is active in, IBA | located in, IEA
- SPACA4 (sperm acrosome associated 4): located in, IEA

GO term: outer acrosomal membrane
The acrosomal membrane region that underlies the plasma membrane of the sperm. This membrane fuses with the sperm plasma membrane as part of the acrosome reaction.
Identifier: GO:0002081
Parent terms: is a cytoplasmic vesicle membrane; part of acrosomal membrane
